# inviable elongated mononucleate aseptate cell

Organism: Schizosaccharomyces pombe
Source: PomBase single-locus phenotype annotations

A cell phenotype in which a cell contains one nucleus, has no septum, is elongated, and is inviable. Progression through the mitotic cell cycle is arrested in all inviable elongated mononucleate aseptate cells.

Genes whose perturbation gives this phenotype (37):
- cdc1 (DNA-directed DNA polymerase delta subunit Cdc1): mis1-64 (unknown, microscopy) PMID:7865880; cdc1delta (deletion, cell growth assay) PMID:8887553; mis1-223 (unknown, microscopy) PMID:7865880; 3 more
- cdc10 (DNA-binding transcription factor, MBF transcription factor complex subunit Cdc10): cdc10-28 (unknown, Not assayed or wild type, microscopy) PMID:958201; cdc10-129 (amino_acid_mutation, Not assayed or wild type, microscopy) PMID:958201
- cdc13 (G2/M B-type cyclin Cdc13): cdc13delta (deletion, microscopy) PMID:2847913
- cdc14 (SIN component Cdc14): cdc14+ (wild_type, Overexpression, cell growth assay) PMID:8334307
- cdc18 (MCM loader): cdc18-K46 (unknown, Not assayed or wild type, microscopy) PMID:8598285; cdc18-DEAD (amino_acid_mutation, Not assayed or wild type, microscopy) PMID:10101168
- cdc2 (cyclin-dependent protein kinase Cdk1/Cdc2): cdc2-17 (amino_acid_mutation, Not assayed or wild type, microscopy) PMID:9203579; cdc2- (unknown, Not assayed or wild type, microscopy) PMID:16453724; cdc2-M63 (amino_acid_mutation, Not assayed or wild type, microscopy) PMID:7254352; 3 more
- cdc20 (DNA polymerase epsilon catalytic subunit Cdc20): cdc20-M31 (unknown, Not assayed or wild type, microscopy) PMID:6943408
- cdc23 (MCM-associated protein Mcm10): cdc23-M36 (amino_acid_mutation, Not assayed or wild type, microscopy) PMID:11606526
- cdc25 (protein tyrosine phosphatase Cdc25): cdc25- (disruption, Not assayed or wild type, microscopy) PMID:16453724
- cdc27 (DNA polymerase delta subunit Cdc27): cdc27-delta37-372 (partial_amino_acid_deletion, Not assayed or wild type, microscopy) PMID:8887553; cdc27- (unknown, Not assayed or wild type, microscopy) PMID:16453724; cdc27delta (deletion, microscopy) PMID:9862966
- cdc28 (ATP-dependent RNA helicase Cdc28): cdc28- (unknown, Not assayed or wild type, microscopy) PMID:16453724
- cdc45 (DNA replication pre-initiation complex subunit Cdc45): sna41-912 (unknown, Not assayed or wild type, microscopy) PMID:9619628
- cdc5 (splicing factor Cdc5): cdc5-120 (unknown, Not assayed or wild type, microscopy) PMID:958201; cdc5delta (deletion, microscopy) PMID:8313892
- cdc6 (DNA-directed DNA polymerase delta Cdc6): cdc6- (unknown, Not assayed or wild type, microscopy) PMID:16453724; cdc6-ts3 (amino_acid_mutation, Not assayed or wild type, microscopy) PMID:8367300; cdc6-ts3 (amino_acid_mutation, Not assayed or wild type, microscopy) PMID:7700230; 5 more
- crm1 (karyopherin/importin beta family nuclear export signal receptor Crm1): crm1-809 (amino_acid_mutation, Not assayed or wild type, microscopy) PMID:2647765
- cut15 (karyopherin alpha Cut15): cut15+ (wild_type, Overexpression, microscopy) PMID:15937127
- cwf15 (protein Cwf15): cwf15-32 (unknown, Not assayed or wild type, microscopy) PMID:29162938
- dfp1 (Hsk1-Dfp1 kinase complex regulatory subunit Dfp1): dfp1delta::ura4+ (disruption, Null, microscopy) PMID:10409743
- dpb2 (DNA polymerase epsilon catalytic subunit B Dpb2): dpb2+ (wild_type, Knockdown, microscopy) PMID:12925774
- hsk1 (Dbf4(Dfp1)-dependent protein kinase Hsk1): hsk1-1312 (amino_acid_mutation, Not assayed or wild type, microscopy) PMID:14508607
- imp1 (importin alpha family nuclear import signal receptor adaptor Imp1): imp1+ (wild_type, Overexpression, microscopy) PMID:15937127
- mcl1 (DNA polymerase alpha accessory factor Mcl1): mcl1-101 (amino_acid_mutation, Not assayed or wild type, microscopy) PMID:15915339; mcl1delta (deletion, microscopy) PMID:15915339; mcl1-102 (amino_acid_insertion_and_deletion, Not assayed or wild type, microscopy) PMID:15915339
- mcm2 (MCM DNA helicase complex subunit Mcm2): cdc19-P1 (amino_acid_mutation, Not assayed or wild type, microscopy) PMID:7876346; nda1-KM376 (unknown, Not assayed or wild type, microscopy) PMID:8298187
- mcm4 (MCM DNA helicase complex subunit Mcm4): cdc21-M68 (unknown, Not assayed or wild type, microscopy) PMID:1454522; mcm4delta (deletion, microscopy) PMID:8631307; cdc21-M68 (unknown, microscopy) PMID:8631307
- mcm5 (MCM DNA helicase complex subunit Mcm5): nda4-107 (unknown, microscopy) PMID:8298187
- mcm6 (MCM DNA helicase complex subunit Mcm6): mis5-268 (unknown, microscopy) PMID:7865880
- mcm7 (DNA replication licensing factor Mcm7): mcm7-98 (nucleotide_mutation, Not assayed or wild type, microscopy) PMID:11606526
- mis4 (adherin Mis4): mis4-242 (amino_acid_mutation, Not assayed or wild type, microscopy) PMID:9808627
- nap1 (histone H2A-H2B chaperone Nap1): nap1+ (wild_type, Overexpression, microscopy) PMID:18474252
- orc1 (origin recognition complex subunit Orc1): orc1+ (wild_type, Overexpression, microscopy) PMID:8895665; orp1-4 (unknown, Not assayed or wild type, microscopy) PMID:8895665; orc1delta (deletion, microscopy) PMID:8618924
- orc2 (origin recognition complex subunit Orc2): orp2-2 (unknown, Not assayed or wild type, microscopy) PMID:10655214; orp2-7 (unknown, Not assayed or wild type, microscopy) PMID:10655214
- orc4 (origin recognition complex subunit Orc4): orc4+ (wild_type, Overexpression, microscopy) PMID:10077566; orc4delta (deletion, microscopy) PMID:10077566
- orc5 (origin recognition complex subunit Orc5): orc5-H37 (amino_acid_mutation, Not assayed or wild type, microscopy) PMID:18414064
- prp12 (U2 snRNP-associated protein): prp12-1 (nucleotide_mutation, Not assayed or wild type, microscopy) PMID:11350031
- smc6 (Smc5-6 complex SMC P-loop ATPase subunit Smc6): rad18-X (unknown, Not assayed or wild type, microscopy) PMID:8524274
- spb70 (DNA-directed DNA polymerase alpha subunit Spb70): spb70-U13 (unknown, Not assayed or wild type, microscopy) PMID:15314153; spb70-U01 (amino_acid_mutation, Not assayed or wild type, microscopy) PMID:15314153; spb70-U12 (amino_acid_mutation, Not assayed or wild type, microscopy) PMID:15314153; 6 more
- srk1 (MAPK-activated protein kinase Srk1): srk1+ (wild_type, Overexpression, microscopy) PMID:15629716

Further genes annotated to more specific terms (9):
- sfh1 (RSC complex subunit Sfh1)
- sds21 (serine/threonine protein phosphatase PP1 catalytic subunit Sds21)
- cut9 (anaphase-promoting complex TPR lobe subcomplex subunit Cut9/Apc6)
- pol1 (DNA-directed DNA polymerase alpha catalytic subunit POL1)
- cut23 (anaphase-promoting complex TPR lobe subcomplex subunit Apc8)
- top3 (DNA topoisomerase III)
- nda3 (beta-1 tubulin)
- ubc11 (ubiquitin-conjugating enzyme E2-C Ubc11)
- tif1 (translation initiation factor eIF4A Tif1)

Identifier: FYPO:0000839
Synonyms: cell cycle-arrested elongated inviable mononucleate aseptate vegetative cell; elongated inviable mononucleate aseptate cell with mitotic cell cycle arrest during vegetative growth; elongated inviable mononucleate aseptate vegetative cell with cell cycle arrest; elongated mononucleate aseptate cell during vegetative growth; inviable elongated mononucleate aseptate vegetative cell with arrested cell cycle; inviable elongated mononucleate aseptate vegetative cell with mitotic cell cycle arrest
Parent terms: is a abnormally arrested mitotic cell cycle progression; is a inviable elongated aseptate cell; is a inviable aseptate mononucleate vegetative cell; is a inviable elongated mononucleate vegetative cell; is a elongated mononucleate aseptate vegetative cell
Child terms with annotated genes: inviable elongated mononucleate aseptate cell with cell cycle arrest in mitotic M phase (4); inviable elongated mononucleate aseptate cell with cell cycle arrest at mitotic G2/M phase transition (9)
